# Weight decreased

Organism: Homo sapiens
Source: DisGeNET, curated associations
Class: Finding

Associated genes (23):
- IL10 (interleukin 10): score 0.40; CTD; 2 papers
- INS (insulin): score 0.40; CTD; 1 papers
- ADORA2A (adenosine A2a receptor): score 0.30; CTD; 1 papers
- CD14 (CD14 molecule): score 0.30; CTD; 1 papers
- COL2A1 (collagen type II alpha 1 chain): score 0.30; CTD; 2 papers
- CRH (corticotropin releasing hormone): score 0.30; CTD; 1 papers
- TSC22D3 (TSC22 domain family member 3): score 0.30; CTD; 1 papers
- EPO (erythropoietin): score 0.30; CTD; 1 papers
- IFNA2 (interferon alpha 2): score 0.30; CTD; 1 papers
- IL4 (interleukin 4): score 0.30; CTD; 1 papers
- LEP (leptin): score 0.30; CTD; 1 papers
- LIF (LIF interleukin 6 family cytokine): score 0.30; CTD; 1 papers
- LTF (lactotransferrin): score 0.30; CTD; 1 papers
- MAPT (microtubule associated protein tau): score 0.30; CTD; 1 papers
- NPY (neuropeptide Y): score 0.30; CTD; 1 papers
- OXT (oxytocin/neurophysin I prepropeptide): score 0.30; CTD; 1 papers
- POMC (proopiomelanocortin): score 0.30; CTD; 2 papers
- SOD1 (superoxide dismutase 1): score 0.30; CTD; 1 papers
- ADIPOQ (adiponectin, C1Q and collagen domain containing): score 0.30; CTD; 1 papers
- ATG5 (autophagy related 5): score 0.30; CTD; 1 papers
- ATG7 (autophagy related 7): score 0.30; CTD; 1 papers
- CLN6 (CLN6 transmembrane ER protein): score 0.30; CTD; 1 papers
- ALPK1 (alpha kinase 1): score 0.30; CTD; 1 papers

UMLS: C1262477
